GO term: intraciliary retrograde transport
Species: Macaca mulatta
Database: Gene Ontology annotations
Description: The directed movement of large protein complexes along microtubules from the tip of a cilium (also called flagellum) toward the cell body, mediated by motor proteins.
Identifier: GO:0035721
Synonyms: intraflagellar retrograde transport
Parent terms: is a intraciliary transport
Aspect: biological process
Evidence codes: IBA biological aspect of ancestor; IEA electronic annotation

Genes annotated directly (5):
- IFT140 (intraflagellar transport 140): involved in, IBA; IEA
- IFT43 (intraflagellar transport 43): involved in, IEA; IBA
- WDR35 (WD repeat domain 35): involved in, IBA; IEA
- WDR19 (WD repeat domain 19): involved in, IEA; IBA
- DYNC2LI1 (dynein cytoplasmic 2 light intermediate chain 1): involved in, IEA; IBA

Genes annotated directly: involved in, IEA (6):
- IFT27 (intraflagellar transport 27)
- ARRB1 (arrestin beta 1)
- DYNC2I2 (dynein 2 intermediate chain 2)
- DYNC2I1 (dynein 2 intermediate chain 1)
- DYNLT2B (dynein light chain Tctex-type 2B)
- GRK2 (G protein-coupled receptor kinase 2)

Genes annotated directly: involved in, IBA (5):
IFT122 TTC21A DYNLL1 DYNC2H1 TTC21B
